# GUANFACINE

Organism: Homo sapiens
Source: DSigDB
Evidence: approved drug, ChEMBL activity

Targets (4):
- CYP2C19 (cytochrome P450 family 2 subfamily C member 19): Potency 251.2 nM; AC50 251.19 nM
- CYP2D6 (cytochrome P450 family 2 subfamily D member 6 (gene/pseudogene)): Potency 125.9 nM; AC50 125.89 nM
- CYP3A4 (cytochrome P450 family 3 subfamily A member 4): AC50 12589.2 nM; Potency 12589.3 nM
- EHMT2 (euchromatic histone lysine methyltransferase 2): Potency 12589.3 nM
